Organism: Homo sapiens
Source: Rat Genome Database disease ontology annotations
Evidence codes: EXP inferred from experiment; IAGP association of genotype and phenotype

Genes annotated directly (1):
- CUL7 (cullin 7): EXP from CTD; IAGP from ClinVar; IAGP from ClinVar PMID:16142236; 3 more

Further genes annotated to more specific terms (2):
OBSL1 CCDC8

Disease: 3-M syndrome
A syndrome characterized by dwarfism, facial dysmorphia and skeletal abnormalities.
Identifier: DOID:0060241
Synonyms: 3M syndrome; dolichospondylic dysplasia; Gloomy Face Syndrome; Le Merrer syndrome; Miller-McKusick-Malvaux syndrome; Miller-McKusick-Malvaux-Syndrome (3M Syndrome)
Parent terms: is a autosomal recessive disease; is a syndrome; is a Muscle Hypotonia; is a Dwarfism
Child terms with annotated genes: Three M Syndrome 3 (1); Three M Syndrome 1 (2); Three M Syndrome 2 (1)
